decreased urine glycerol level
Mus musculus, Mouse Genome Informatics, Mammalian Phenotype annotations of single-gene genotypes

a reduced amount of glycerol in the urine compared to the normal state

Identifier: MP:0030781
Synonyms: decreased urinary glycerol concentration; reduced urine glycerol level
Parent terms: is a decreased glycerol level; is a abnormal urine glycerol level

Genes whose perturbation gives this phenotype (1):
- Aqp7 (aquaporin 7): Aqp7<tm1Nlsn>/Aqp7<tm1Nlsn> PMID:17077387
